Structure: pancreas parenchyma
Species: Mus musculus
Database: Alliance of Genome Resources curated wild-type expression
Identifier: EMAPA:32925
Parent terms: part of pancreas
Child terms with annotated genes: pancreas body parenchyma (3); pancreas head parenchyma (4); pancreas tail parenchyma (4); islets of Langerhans (179)
Aspect: anatomical structure

Genes expressed here (15):
- Ntn1 (netrin 1): (TS21, immunohistochemistry) PMID:12798294; (TS21, RNA in situ) PMID:12798294
- Gpx3 (glutathione peroxidase 3): (TS25, immunohistochemistry) PMID:21948268; (TS21, immunohistochemistry) PMID:21948268; 8 more
- Amy (amylase complex): (TS24, immunohistochemistry) PMID:19501159
- Neurog3 (neurogenin 3): (TS20, immunohistochemistry) PMID:24166718
- Sst (somatostatin): (TS25, immunohistochemistry) PMID:23251699; (TS23, immunohistochemistry) PMID:23251699; 1 more
- Adcy3 (adenylate cyclase 3): (TS25, immunohistochemistry) PMID:28122017; (TS21, immunohistochemistry) PMID:28122017; 2 more
- Gcg (glucagon): (TS22, immunohistochemistry) PMID:19501159; (TS20, immunohistochemistry) PMID:23251699; 2 more
- Vegfb (vascular endothelial growth factor B): (TS25, immunohistochemistry) PMID:10340753
- Sod1 (superoxide dismutase 1, soluble): (TS21, RNA in situ) PMID:17786570
- Jag1 (jagged 1): (TS22, immunohistochemistry) PMID:19501159; (TS24, immunohistochemistry) PMID:19501159
- Cdkn1c (cyclin dependent kinase inhibitor 1C): (TS21, immunohistochemistry) PMID:11677056
- Ins2 (insulin II): (TS20, immunohistochemistry) PMID:24166718; (TS20, immunohistochemistry) PMID:23251699; 2 more
- Gpx2 (glutathione peroxidase 2): (TS21, RNA in situ) PMID:21323725
- Ins1 (insulin I): (TS25, immunohistochemistry) PMID:23251699; (TS20, immunohistochemistry) PMID:23251699; 2 more
- Ucn3 (urocortin 3): (TS25, immunohistochemistry) PMID:23251699

Further genes annotated to more specific terms (172):
Abcc8, Abcf1, Abhd2, Acvrl1, Adam10, Adam17, Adam9, Adamts1, Adamts5, Adgre5, Adipor2, Agtr1a, Agtr2, Ambp, Amy1, Anks4b, Appl2, Arf6, Arg1, Arx, Atxn3, Atxn7, Betalinc1, C2cd4a, C2cd4b,
C2cd4c, Cacna1c, Capn7, Cdh1, Cdh2, Cdh4, Cdkn1a, Cldn7, Clec16a, Clu, Crabp2, Creb3l1, Cryba2, Dusp1, Erbb4, Extl3, F11r, Fam246a, Fh1, Foxa1, Foxa2, Foxd3, Fto, Fzd1, G6pc2,
Gast, Gba1, Ghrl, Glb1l2, Grb10, Grb14, Grb7, Grk5, Gsk3b, H1f0, H1f10, Habp2, Hepacam2, Hhex, Hhip, Hnf4a, Hnf4g, Hsp90b1, Hspa5, Hspg2, Ica1, Ihh, Insrr, Ipo11, Irx2,
Isl1, Itln1, Klb, Lats2, Lmbr1l, Lmo4, Maf, Mafa, Mafb, Map7, Mapkapk2, Mir7-1, Mir7-2, Mki67, Mlxipl, Mmd2, Mtmr2, Myt1, Ndrg2, Nes, Nfil3, Nkx2-2, Nkx2-3, Nkx6-1, Nr2f6,
Nr6a1, Onecut1, Onecut2, P2rx1, Pamr1, Pax4, Pax6, Pcsk2, Pdx1, Phpt1, Pkd2, Pou3f4, Ppm1f, Ppm1g, Ppy, Ptf1a, Ptprn2, Pygo2, Rbp1, Rbp4, Rbpjl, Reg3d, Rfx6, Rgs11, Rgs4,
Rnf40, Rpgrip1l, Scpep1, Sel1l, Sema5a, Sfrp1, Sfrp5, Skint1, Slc2a2, Slc38a5, Slc40a1, Slc7a8, Slc9a6, Slu7, Snai2, Sox10, Sox11, Sox12, Sox13, Sox15, Sox2, Sox4, Sox9, Srsf10, Ssbp3,
St14, St18, Syp, Sytl4, Tbx2, Tbx3, Tcf19, Tekt2, Tfam, Tgfbr1, Tjp1, Tle1, Tle3, Tle6, Tmeff2, Tshz1, Tub, Uchl1, Ush1c, Vegfa, Vim, Wdr83
